Recurrent myoglobinuria
Homo sapiens, Human Phenotype Ontology gene annotations

Recurring episodes of myoglobinuria, i.e., of the presence of myoglobin in the urine. This is usually a consequence of rhabdomyolysis, i.e., of the destruction of muscle tissue.

Identifier: HP:0003652
Synonyms: Myoglobinuria, episodic; Myoglobinuria, recurrent
Parent terms: is a Myoglobinuria

Genes with this phenotype in their diseases (8):
- APTX (aprataxin): coenzyme Q10 deficiency, primary, 1 (OMIM:607426)
- PYGM (glycogen phosphorylase, muscle associated): Glycogen storage disease due to muscle glycogen phosphorylase deficiency (ORPHA:368, frequent)
- COQ2 (coenzyme Q2, polyprenyltransferase): coenzyme Q10 deficiency, primary, 1 (OMIM:607426)
- MT-CO3 (mitochondrially encoded cytochrome c oxidase III): Genetic recurrent myoglobinuria (ORPHA:99845, obligate)
- OBSCN (obscurin, cytoskeletal calmodulin and titin-interacting RhoGEF): Genetic recurrent myoglobinuria (ORPHA:99845, obligate)
- MT-CO1 (mitochondrially encoded cytochrome c oxidase I): Genetic recurrent myoglobinuria (ORPHA:99845, obligate)
- HADHB (hydroxyacyl-CoA dehydrogenase trifunctional multienzyme complex subunit beta): mitochondrial trifunctional protein deficiency 2 (OMIM:620300, 15/15)
- LPIN1 (lipin 1): Genetic recurrent myoglobinuria (ORPHA:99845, obligate)
